PMC9775567-biomolecules-12-01837.nxml--JUNB 15 JUNB
Homo sapiens, Enrichr library Rummagene transcription factors

Study: PMC9775567
Set type: gene sets mined from supplementary tables of open-access papers
Resource: https://rummagene.com/

Genes (15):
- ATF7 (activating transcription factor 7)
- ATF3 (activating transcription factor 3)
- ATF2 (activating transcription factor 2)
- FOS (Fos proto-oncogene, AP-1 transcription factor subunit)
- DDIT3 (DNA damage inducible transcript 3)
- BATF (basic leucine zipper ATF-like transcription factor)
- SMAD4 (SMAD family member 4)
- SAT1 (spermidine/spermine N1-acetyltransferase 1)
- BATF3 (basic leucine zipper ATF-like transcription factor 3)
- ETS1 (ETS proto-oncogene 1, transcription factor)
- MAFK (MAF bZIP transcription factor K)
- JUN (Jun proto-oncogene, AP-1 transcription factor subunit)
- CCL2 (C-C motif chemokine ligand 2)
- MAFG (MAF bZIP transcription factor G)
- FOSL1 (FOS like 1, AP-1 transcription factor subunit)
